# FBXL13

Organism: Homo sapiens
Source: Harmonizome dataset Pathway Commons Protein-Protein Interactions
Set type: interacting protein
Association: protein-protein associations from low-throughput or high-throughput protein-protein interaction data
Measurement: association by data aggregation

F-box and leucine-rich repeat protein 13. Members of the F-box protein family, such as FBXL13, are characterized by an approximately 40-amino acid F-box motif. SCF complexes, formed by SKP1 (MIM 601434), cullin (see CUL1; MIM 603134), and F-box proteins, act as protein-ubiquitin ligases. F-box proteins interact with SKP1 through the F box, and they interact with ubiquitination targets through other protein interaction domains (Jin et al., 2004 [PubMed 15520277]).[supplied by OMIM, Mar 2008] (NCBI Entrez Gene Database, 222235)

Genes (79):
PHF5A RPL31 RPL23A RPL28 GNL3 RPL14 RPS3A RPL6 SRSF10 RPL18A RPL23 DHX36 MRPS23 DHX9 RPL19 HNRNPF SYNCRIP EEF1A1 DHX15 LRRC59 RPS26 RPL10 PTCD3 MRPS15 HNRNPU
RPL29 PRMT5 RPL7 SLC25A5 PHB2 MRPS27 SART3 RPL35 RPS18 RPL27A RPL13 GEMIN4 RPL11 RPL26 SLC25A3 RPS3 DHX30 RPL35A HNRNPH2 SF3B2 IMMT AGO1 ILF2 RPL38 MRPS5
RPS5 RPL13A IGF2BP1 WDR77 RPL4 YBX1 SF3B3 PABPC1 MRPS22 SF3B1 RPS9 HSP90AB1 RPS23 PHB1 CETN2 RPS7 RPS2 ATP5F1C RPL17 HSP90AA1 MRPS16 RPS15A EIF4A3 RPS6 LYAR
ZNF326 KRR1 RPL24 RPL21

Link: http://www.ncbi.nlm.nih.gov/gene/222235
